Transcription factor: Top3beta (Topoisomerase 3beta) (part 3 of 3)
Species: Drosophila melanogaster
Database: TFLink, small- and large-scale evidence

Targets, continued:
kay, Kaz1-ORFB, kcc, Kcmf1, KCNQ, KCNQ-RE, KdelR, Kdm2, Kdm3, Kdm4B, Kdm5, kdn, Kdsr, Keap1, kek1, kek1-RA, kek2, kek2-RA, kek3, kek4, kek5, kek6, kel, ken, kermit,
key, Khc, Khc-73, kibra, Kif3C, kin17, kipf, kirre, kirre-RA, kis, kis-RA, kis-RC, klar, Klc, klg, KLHL18, Klp10A, Klp31E, Klp64D, Klp67A, Klp68D, Klp98A, klu, kmg, Kmn2,
kmr, kn, kni, knk, knon, knrl, ko, koi, koi-RA, koko, koko-RF, Kots, KP78a, KP78b, Kpc1, Kpc2, Kr-h1, Kr-h2, kra, kraken, kri, krimp, Krn, KrT95D, krz,
ksh, ksr, kst, Ktl, kto, ktub, Ku80, Kua, kug, kuk, kuk-RB, Kul, kumpel, kune, kuz, Kyat, kz, L, l(1)10Bb, l(1)G0004, l(1)G0020, l(1)G0196, l(1)G0289, l(1)G0320, l(1)G0469,
l(2)03659, l(2)05287, l(2)05714, l(2)05714-RB, l(2)10685, l(2)34Fd, l(2)37Cb, l(2)37Cd, l(2)dtl, l(2)gd1, l(2)k01209, l(2)k04810, l(2)k05819, l(2)k05819-RB, l(2)k09022, l(2)k09848, l(2)k09913, l(2)k10201, l(2)k14505, l(2)not2, l(2)SH0834, l(2)tid, l(3)04053, l(3)05822, l(3)72Dn,
l(3)72Dp, l(3)73Ah, l(3)76BDm, l(3)80Fg, l(3)80Fj, l(3)82Fd-RB, l(3)82Fd-RG, l(3)82Fd-RJ, l(3)82Fd-RM, l(3)82Fd-RN, l(3)82Fd-RQ, l(3)87Df, l(3)L1231, l(3)neo38, l(3)psg2, L2HGDH, La, La2, lab, Lac, lace, Lam, lama, LamC, Lamtor5,
LanA, LanB1, LanB2, lap, Lapsyn, Lar, larp, Larp4B, Larp7, Las, Lasp, lawc, laza, lbe, lbk, lbk-RA, lbl, lbm, LBR, Lcch3, Lcp65Af, Lcp9, ldbr, Ldh, lds,
Leash, lectin-21Cb, lectin-21Cb-RA, lectin-22C, lectin-24A, lectin-24Db, lectin-28C, lectin-37Da, lectin-37Db, LeuRS, LeuRS-m, levy, lft, Lgr4, lic, lig, lili, lilli, Lim1, Lim3, LIMK1, lin, lin-52, Lint-1, Lip3,
Liprin-alpha, Liprin-beta, Liprin-gamma, Lipt1, Lis-1, List, Listericin, Lk, Lk6, Lkb1, LKRSDH, LManI, LManII, lmgA, lmgB, Lmpt, Lmx1a, lncRNA:CR32368, lncRNA:CR32553, lncRNA:noe, Lnk, Lnpk, loaf, lobo, loco,
lok, lola, lolal, Lon, lost, lox-RA, Loxl1, LPCAT, Lpin, LPP-like, LpR1, LpR2, Lpt, lqf, lqfR, Lrch, LRP1, Lrp4, Lrpprc2, LRR, Lrr47, Lrrk, Lsd-1, Lsd-2, LSm-4,
Lsm12a, LSm3, Lst, Lst8, ltl, Ltn1, LTV1, luna, lute, lva, lwr, LysB, LysRS, LysS, LysX, lz, Lztr1, M1BP, M6, M7BP, mab-21, mAChR-A, mAChR-B, mAcon1, mAcon2,
Mad, mad2, MAGE, Magi, MagR, magu, mahj, Mal-A7, Mal-B2, mam, mamo, mamo-RC, MAN1, Manf, Map205, Map60, MAPk-Ak2, Marf, mars, mas, mask, Mat1, mats, Mau2, mav,
Max, mbc, mbc-RA, mbf1, mbl, Mbs, Mbs-RA, mbt, Mccc1, Mccc2, Mcm2, Mcm3, Mcm5, Mcm6, Mco1, Mco4, Mcr, Mctp, MCTS1, MCU, mdcds_23070, Mdh1, Mdh2, mdlc, Mdr49,
mdu, mdy, Med, MED1, MED10, MED11, MED14, MED15, MED17, MED19, MED20, MED22, MED23, MED25, MED27, MED31, MED4, MED6, MED7, MED8, MED9, Mef2, mEFG1, mEFTs, mEFTu1,
mEFTu2, Megf8, mei-217, mei-218, mei-38, mei-9, mei-S332, mei-W68, Meics, Mekk1, melt, Meltrin, Membrin, Men, Men-b, meng, MEP-1, Mer, Mes2, mesh, Mesh1, MESK2, MESK4, MESR3, MESR4,
MESR4-RB, MESR6, Met, Met75Ca, Met75Ca-RA, Met75Cb-RA, metro, MetRS, MetRS-m, Mettl3, mew, Mf, Mf-RA, Mfap1, mfas, mfas-RG, mfas-RJ, mfas-RK, mfas-RO, Mfe2, mfr, mfrn, MFS10, MFS14, MFS15,
MFS16, MFS18, MFS3, Mgat1, Mgat2, Mgat3, Mgat4a, mge, mgl, mGluR, mgr, Mgstl, Mgstl-RA, mh, Mhc, Mhcl, mi, Mi-2, mia, mia-RA, mia-RB, mib1, mib2, Mical, MICAL-like,
MICU1, mid, Mid1, mIF2, mIF3, Miga, milt, mim, mino, mio, Mio-RE, Mip, mip120, mip40, miple1, miple2, Mipp1, Mipp2, mira, Miro, mirr, Mis12, Mitf, Mitofilin, mkg-p,
Mkk4, MKP-4, Mkp3, Mks1, Mlc-c, Mlc1, Mlc2, mld, mld-RA, mldr, mle, Mlp84B, mlt, mmd, MME1, Mmp1, Mmp1-RC, Mmp1-RD, Mmp2, Mms19, mms4, mmy, mnb, mnd, mnd-RE,
MnM, Mnn1, Mnr, Mnt, Mo25, Mob2, Mob3, Mob4, Moca-cyp, Mocs1, Mocs2A, Mocs2B, mod, mod(mdg4), modSP, Moe, moi, mol, Mon1, mon2, Mondo, moody, mor, mora, morgue,
Mov10, Mp, MP1, Mpc1, Mpcp2, Mpp6, Mps1, mre11, MrgBP, Mrgn1, mri, mrj, mRNA-cap, MRP, Mrp4, Mrp5, mRpL1, mRpL10, mRpL11, mRpL12, mRpL13, mRpL14, mRpL15, mRpL17, mRpL18,
mRpL2, mRpL2-RA, mRpL20, mRpL21, mRpL22, mRpL23, mRpL24, mRpL28, mRpL3, mRpL30, mRpL32, mRpL33, mRpL35, mRpL36, mRpL38, mRpL39, mRpL4, mRpL41, mRpL42, mRpL44, mRpL45, mRpL46, mRpL47, mRpL48, mRpL49,
mRpL50, mRpL52, mRpL53, mRpL55, mRpS10, mRpS11, mRpS16, mRpS18A, mRpS18B, mRpS18C, mRpS22, mRpS23, mRpS25, mRpS26, mRpS29, mRpS30, mRpS31, mRpS34, mRpS35, mRpS5, mRpS6, mRpS7, mRpS9, mrt, Mrtf,
Mrtf-RC, mrva, ms(3)K81, MSBP, msd1, msd5, Msh6, msi, msi-RB, msl-1, msl-2, msl-3, msn, msopa, Msp300, mspo, msps, Msr-110, Msr-110-RC, MsR1, MsR2, MsrA, Mst27D, Mst36Fa, Mst36Fa-RA,
Mst57Db, Mst77F, Mst85C, Mst87F, Mst98Cb, Mt2, mt:ND1, MTA1-like, Mtap, mtd, mtDNA-helicase, mTerf3, mTerf5, MTF-1, mtg, mtgo, mth, mthl1, mthl10, mthl14, mthl2, mthl5, mthl7, mthl8, mthl9,
Mtkl, Mtl, Mtmr6, MtnA, Mgtor, Mtp, Mtpalpha, Mtpbeta, Mtr3, Mtr4, mts, mtsh, mtSSB, mtt, mTTF, mtTFB1, mtTFB2, mu2, mub, muc, Muc30E, Muc55B, Muc68Ca, mud, Mul1,
Mulk, mun-RB, Mur11Da, Mur2B, mura, mura-RC, mus101, mus101-RA, mus201, mus301, mus302, mus312, muskelin, mute, Muted, mv, Mvb12, Mvd, Mvl, mwh, mxc, mxc-RA, mxt, Myb, Mybbp1A,
Myc, myd, Myd88, myo, Myo10A, Myo31DF, Myo61F, MYPT-75D, mys, Mys45A, Myt1, Mzt1, N, n-syb-RD, na, na-RD, Naa20A, Naa20B, Naa30A, Naa30B, Naa40, Naa60, Naa80, Naam, NAAT1,
Nab2, nac, Nacalpha, nAChRalpha1, nAChRalpha2, nAChRalpha3, nAChRalpha5, nAChRalpha6, nAChRbeta1, nAChRbeta2, nAChRbeta3, NaCP60E, nAcRbeta-21C-RB, Nadk1a, Nadk1b, Nadk2, Nadsyn, Nagk, Naglu, nahoda, nahoda-RB, Nak, Nap1, NaPi-III, Naprt,
NAT1, Naus, Naxd, Naxe, naz, Nbr, NC2alpha, NC2alpha-RA, Nca, Ncc69, ncd, Nckx30C, nclb, ncm, Ncoa6, Nct, ND-13A, ND-13B, ND-15, ND-18, ND-19, ND-20, ND-20L, ND-23, ND-39,
ND-51L2, ND-75, ND-ASHI, ND-B12, ND-B14, ND-B14.5A, ND-B14.5AL, ND-B14.5B, ND-B14.7, ND-B15, ND-B17, ND-B18, ND-B22, ND-B8, ND-MNLL, ND-MWFE, ND-PDSW, Ndae1, Ndc1, Ndc80, Ndf, Ndfip, NdufA3, NdufV3, neb,
Neb-cGP, nebu, Nedd4, Nedd8, nej, Nek2, Nelf-A, NELF-B, Nelf-E, nemy, neo, Neos, Nep1, Nep2, Nep3, Nep4, Nep6, Nep7, Nepl11, Nepl14, Nepl16, Nepl17, Nepl4, Nepl6, Nepl8,
nerfin-1, nerfin-2, nero, nes, nesd, net, NetA, NetB, Neto, neur, Neurl4, Nf-YA, Nf-YB, Nf-YC, Nf1, NFAT, NfI, ng4, Nhe1, Nhe2, Nhe3, NHP2, nht, NijA, NijB,
Nil, NimB2, NimB3, NimB4, NimB5, NimC1, nimC1-RA, NimC2, NimC3, NimC4, Nin, ninaB, ninaE, NiPp1, Nipsnap, nito, NK7.1, NKAIN, nkd, nkt, NLaz, Nlg2, Nlg3, Nlg4, Nlp,
nmd, Nmd3, Nmdar1, Nmdar2, Nmdmc, nmdyn-D6, Nmnat, nmo, Nmt, Nna1, Nnf1a, Nnk, Noa36, noc, nocte, nod, noe-RC, noi, nolo, nom, Non1, Non2, Non3, nonA-l, nonC,
Nop17l, nop5, Nop56, Nop60B, nopo, Nopp140, nord, nord-RA, norpA, Nos, Nost, not, Not1, Not1-RE, Nox, Nox-RC, NP15.6, Npc1a, Npc2a, Npc2b, Npc2f, NPFR, Nph, Npl4, Nplp1,
Nplp2, Nprl2, Nprl3, Nrd1, Nrg, nrm, Nrt, nrv1, nrv2, nrv3, Nrx-1, Nrx-IV, Ns1, Ns3, NSD, Nse1, Nse4, Nsf2, nsl1, nSMase, nst, Nsun5, nSyb, Nt5a, Nt5b,
Nt5c, NT5E-2, Ntan1, Ntf-2, Ntf-2r, Ntl, Ntl-RB, Ntmt, NTPase, NtR, NtR-RA, Nuak, nub, NUCB1, nudC, nudE, nuf, nuf-RB, Nuf2, Nufip, Nufip-RA, nullo, Nulp1, numb, Nup133,
Nup153, Nup154, Nup188, Nup205, Nup214, Nup35, Nup358, Nup37, Nup44A, Nup50, Nup54, Nup58, Nup62, Nup75, Nup93-1, Nup98-96, Nurf-38, nvy, nw, nwk, nwk-RA, Nxf3, nxf4, Nxt1, O-fut1,
O-fut2, oaf, Oamb, Oatp30B, Oatp30B-RC, Oatp33Ea, Oatp33Ea-RA, Oatp58Da, Oatp74D, obe, Obp19b, Obp19c, Obp19d, Obp47a, Obp47b, Obp49a, Obp56a, Obp56f, Obp57b, Obp83b, Obp83cd, Obp83ef, Obp83g, Obp93a, Obp99b,
Obsc, obst-B, obst-E, oc, Ocho, ocm, Ocrl, Oct-TyrR, Octalpha2R, Octbeta2R, Octbeta3R, Oda, Odc1, odd, OdsH, Ogdh, Ogg1, ogre, okr, olf186-M, olf413, Oli, omd, ome, onecut,
opa, Opa1, opa1-like-RA, Opbp, opm, Optix, or, Or2a, Or35a, Or43b, Or46a, Or49b, Or59c, Or63a, Or65a, Or65c, Or67a, Or67b, Or83c, Or85b, Or85c, Or88a, Or94b, Or9a, Orai,
orb, orb-RA, orb-RD, orb2, Orc1, Orc2, Orc3, Orc4, Orc6, Orct, ORF1, orion, ORMDL, Orp8, Os-C, OS9, osa, Osbp, Oscillin, Oseg1, Oseg2, osi, Osi12, Osi14, Osi17,
Osi2, Osi22, Osi23, Osi4, Osi5, osp, OstDelta, osy, otk, otk2, OtopLa, OtopLc, otp, otu, out, ova, ovm, ovo, ox, OXA1L, oys, p, p130CAS, p130CAS-RA, p190,
p24-1, P32, p38a, p38b, p47, p53, P58IPK, P5CDh1, P5cr, P5cr-2, p8, Pa1, pAbp, Pabp2, pad, Paf-AHalpha, Paics, pain, Paip1, Paip2, Pak, Pak3, Pal1, Pal2, pall,
pan, PAN2, PAN3, Panx, papi, PAPLA1, Papss, Papss-RD, Papst2, par-1, par-6, para, Parg, park, parvin, pasi1, pasi2, Pask, Past1, Past1-RB, Pat1, path, Patj, Patr-1, Patronin,
Patsas, pav, Pax, Pax-RF, pb, Pbgs, pbl, Pbp49, Pbp95, Pc, PCB, Pcd, Pcf11, Pcf11-RA, pch2, PCID2, Pcif1, pcm, Pcmt, PCNA, Pcp, pcs, pcx, Pcyt1, Pcyt2,
PDCD-5, Pdcd4, Pde11, Pde1c, Pde6, Pde8, Pde9, Pdfr, pdgy, Pdh, Pdhb, Pdi, Pdk, Pdk1, pdm2, pdm3, Pdp, Pdp1, Pdrg1, Pdss2, Pdxk, PDZ-GEF, Pdzd8, peb, Pebp1,
Pect, Pef, PEK, pelo, Pep, Pepck, per, Peritrophin-A, pes, Pex1, Pex10, Pex11c, Pex12, Pex13, Pex14, Pex16, Pex19, Pex23, Pex3, Pex6, Pex7, Pez, Pez-RA, Pfas, Pfdn1,
Pfdn5, Pfdn6, Pfk, Pfrx, Pfrx-RA, Pgant1, pgant10, Pgant2, Pgant3, Pgant35A, Pgant4, Pgant5, Pgant6, Pgant7, Pgant9, PGAP1, PGAP3, PGAP5, pgc, Pgd, Pgi, Pgk, Pglym78, Pgm1, Pgm2a,
PGRP-LA, PGRP-LB, PGRP-LC, PGRP-LD, PGRP-LE, PGRP-LF, PGRP-SA, PGRP-SB1, PGRP-SC1a, PGRP-SC1b, PGRP-SC2, PGRP-SD, ph-d, ph-d-RB, ph-p, PH4alphaEFB, PH4alphaMP, PH4alphaNE1, PH4alphaNE1-RA, PH4alphaNE2, PH4alphaNE2-RA, PH4alphaPV, Phae1, Phb1, Phb2,
pHCl-1, pHCl-2, PheRS-m, Phf7, Phk-3, PhKgamma, PhKgamma-RA, phr6-4, Phs, phtf, phu, Phyhd1, phyl, PI31, Pi3K21B, Pi3K59F, Pi3K68D, Pi3K92E, Pi4KIIalpha, Pi4KIIalpha-RB, Pi4KIIIalpha, pic, pico, pie, Piezo,
Pif1, Pif1A, Pif1B, PIG-A, PIG-B, PIG-C, PIG-F, PIG-K, PIG-L, PIG-M, PIG-N, PIG-Q, PIG-S, PIG-T, PIG-V, PIG-Wa, PIG-Wb, PIG-X, pigeon, pigs, Pih1D1, pim, Pink1, Pino, pins,
pinta, PIP5K59B, PIP5K59B-RE, PIP5K59B-RF, PIP82, pippin, pirk, Pis, Pisd, pit, pita, Pits, Pitslre, piwi, pk, PK1-R, PK2-R2, Pk34A, Pk34A-RA, Pk92B-RC, Pka-C1, Pka-C3, Pka-R1, Pka-R2, pkaap,
Pkc53E, Pkc98E, Pkcdelta, PKD, Pkn, Plc21C, PLCXD, Pld, ple, Plekhm1, PlexA, plexA-RB, Pli, pll, Plod, Plp, plu, plum, plx, Plzf, PMP34, Pms2, pn, Pngl, Pnn,
PNPase, pnr, pns, pnt, pnut, PNUTS, Poc1, pod1, poe, Pof, PolA1, DNApol-epsilon, DNApol-epsilon-RA, PolA2, PolD1, PolD2, POLDIP2, PolE1, PolE2, PolE4, PolG1, PolG2, PolH, PolI, polo, PolQ, Polr1A,
Polr1D, Polr1E, Polr2A, Polr2D, Polr2E, Polr2F, Polr2H, Polr2I, Polr2J, Polr2M, Polr3A, Polr3E, Polr3G, Polr3H, Polr3K, PolrMT, polybromo, polybromo-RA, PolZ1, PolZ2, Pomp, pon, Pop1, Pop2, Pop4,
Pop5, por, porin, Pos, POSH, pot, Poxm, Poxn, Pp1alpha-96A, PP2A-B'-RC, PP2A-B'-RK, Pp2B-14D, PP2C, Pp2C1, Ppa, ppan, Ppcdc, PpD3, PpD6, Pph13, ppk, ppk13, ppk17, ppk20, ppk22,
ppk26, ppk27, ppk29, ppk30, ppk31, ppk9, ppl, Ppn, PpN58A, PPO3, Ppox, PPP4R2r, pps, pps-RA, Ppt2, PpV, PQBP-1-RA, PQBP1, pr, prage, PRAS40, Prat, Prat2, PrBP, prc,
prd, prd1, pre-lola-G, pre-mod(mdg4)-AA, pre-mod(mdg4)-AD, pre-mod(mdg4)-B, pre-mod(mdg4)-G, pre-mod(mdg4)-H, pre-mod(mdg4)-I, pre-mod(mdg4)-J, pre-mod(mdg4)-K, pre-mod(mdg4)-L, pre-mod(mdg4)-N, pre-mod(mdg4)-O, pre-mod(mdg4)-P, pre-mod(mdg4)-T, pre-mod(mdg4)-Z, prel, Prestin, Prestin-RA, prg, prim, Prim2, primo-1, primo-2,
Prip, PRL-1, Proc, Proc-R, prod, prominin-like, ProRS-m, pros, Prosalpha2, Prosalpha3, Prosalpha3T, Prosalpha5, Prosalpha6, Prosalpha6T, Prosalpha7, Prosap, Prosbeta1, Prosbeta2R2, Prosbeta5, Prosbeta6, Prosbeta7, Prp16, Prp18, Prp19, Prp3,
Prp31, Prp38, Prp40, Prp4k, Prp6, Prps, Prtl99C, prtp, Prx2, Prx3, Prx5, Prx6005-RA, Prx6a, Prx6c, ps, ps-RK, Psa, Psa-RA, Psa-RC, Psc, Psf1, Psf2, Psf3, psh, Psi,
psidin, PSMG1, psq, Pss, pst, pst-RE, ptc, Pten, pths, PTP-ER, Ptp10D, Ptp36E, Ptp4E, Ptp4E-RC, Ptp52F, Ptp61F, Ptp69D, Ptp99A, Ptpa, Ptpa-RA, Ptpmeg, Ptpmeg2, Ptth, Ptx1, Pu,
puc, puf, pum, puml, Pur-alpha, Pura, Pus1, Pus10, put, put-RA, Pvf1, Pvf2, Pvf3, Pvr, Pvr-RA, Pvr-RF, PVRAP, px, px-RC, pxb, Pxn, PXo, Pxt, pyd, pyd-RJ,
pyd3, pygo, PyK, Pym, pyr, Pyroxd1, pyx, pzg, QC, QIL1, qin, qkr54B, qkr58E-1, qkr58E-2, qkr58E-3, qless, qm, qsm, Qsox1, qtc, qvr, r-l, r2d2, Rab1, Rab10,
Rab11, Rab11-RB, Rab14, Rab18, Rab2, Rab23, Rab26, Rab27, Rab3, Rab3-GEF, Rab30, Rab32, Rab35, Rab39, Rab40, Rab5, Rab6, Rab8, Rab8-RA, Rab9, Rab9Fb, Rabex-5, RabGGTb, RabX4, RabX6,
Rac2, RacGAP84C, Rack1, rad-RB, Rad1, rad201, Rad23, rad50, Rae1, Raf, RAF2, RagA-B, RagC-D, Rala, RalGPS, Ran, Ranbp21, RanBP3, RanBPM, RanGAP, Rap1, Rap2l, RapGAP1, raptor, raptor-RA,
ras, Ras64B, raskol, Rassf, RASSF8, Rat1, rau, Ravus, raw, rb, Rbbp5, Rbcn-3A, Rbf2, Rbfox1, Rbm13, Rbp, Rbp1, Rbp1-like, Rbp2-RB, Rbp6, Rbp9, Rcc1, Rcd-1, Rcd-1r, Rcd2,
Rcd4, Rcd5, Rchy1, rdgA, rdgB, rdgBbeta, rdgC, Rdh, Rdh1, Rdl, rdo, rdo-RA, rdog, rdx, rec, Reck, RecQ4, RecQ4-RA, RecQ5, RecQ5-RB, red, ReepA, ReepB, ref(2)P, Ref1,
REG, Reg-2, Reg-5, Regnase-1, regucalcin, regucalcin-RD, Rel, Remo, rempA, Rep, Reph, repo, Reps, rept, REPTOR, REPTOR-BP, resilin, retm, retn, Rexo5, RfC38, RfC4, RFeSP, Rfx, Rfx-RA,
rg, Rga, Rgk1, Rgk2, Rgk3, Rgk3-RC, Rgl, rgn, rgr, rgr-RA, Rh4, Rh5, Rh50, Rh50-RA, Rh7, Rhau, rhea, rhea-RA, Rheb, rho, rho-4, rho-5, rho-6, rho-6-RB, rho-7,
Rho1, RhoBTB, RhoGAP100F, RhoGAP15B, RhoGAP15B-RB, RhoGAP18B, RhoGAP18B-RD, RhoGAP19D, RhoGAP1A, RhoGAP54D, RhoGAP71E, RhoGAP92B, RhoGAPp190, RhoGDI, RhoGEF3, RhoGEF4, RhoL, RhoU, Rhp, rib, Ric, RIC-3, ric8a, rictor, Rif1,
Rift, rig, Rilpl, Rim, Rim-RA, Rim2, rin, ringer, Rint1, RIOK1, RIOK2, Rip11, Ripalpha, rk, rk-RA, rk-RC, Rlip, RluA-1, RluA-2, Rm62, rn, RN-tre, RNASEK, RNaseZ, Rnb,
Rnf146, RNF220, rngo, rnh1, Rnmt, rno, Rnp4F, RnpS1, RnrS, ro, robl62A, robo-RB, robo1, robo2, robo3, robo3-RA, Roc1a, Roc1b, Roc2, rod, Roe1, rogdi, roh, Rok, rols,
Root, Rop, roq, Ror, rost, RPA1, RPA2, RPA3, Rpe, Rph, Rpi, RpL10, RpL10Ab, RpL11, RpL13, RpL13A, RpL14, RpL15-RB, RpL17, RpL18, RpL18A, RpL19, RpL22, RpL22-like, RpL23,
RpL23A, RpL24, RpL26, RpL27, RpL27A, RpL28, RpL29, RpL3, RpL30, RpL31, RpL32, RpL34b, RpL35, RpL35-RA, RpL35A, RpL36, RpL36A, RpL37-1, RpL39, RpL4, RpL40, RpL41, RpL5, RpL7, RpL7-like,
RpL7A, RpL8, RpL9, RpLP0, RpLP0-like, RpLP1, RpLP2, Rpn1, Rpn10, Rpn11, Rpn13, Rpn5, Rpn6, Rpn7, Rpn8, Rpn9, Rpp14a, Rpp14b, Rpp20, Rpp21, Rpp25, Rpp30, rpr, RpS10a, RpS10b,
RpS11, RpS12, RpS13, RpS14a, RpS14b, RpS15, RpS15Aa, RpS16, RpS17, RpS18, RpS19a, RpS19b, RpS2, RpS20, RpS21, RpS23, RpS24, RpS25, RpS26, RpS27, RpS27A, RpS28-like, RpS28a, RpS28b, RpS29,
RpS3, RpS30, RpS3A, RpS4, RpS5a, RpS5b, RpS6, RpS7, RpS8, RpS9, Rpt1, Rpt3, Rpt4, Rpt4-RA, Rpt5, Rpt6, Rrp1, Rrp4, Rrp4-RA, Rrp40, Rrp42, Rrp45, Rrp46, Rrp47, Rrp5,
Rrp6, Rrp6-RB, Rs1, Rsbp15, RSG7, Rsod, Rsph1, Rsph9, rst, rswl, RtcB, Rtf1, RtGEF, Rtnl1, Rtnl1-RD, rtv, ru, Rubicon, rudhira, rumi, rump, run, rush, rut, rux,
Rx, RYBP, RyR, S, S-Lap2, S-Lap4, S-Lap7, S2P, S6k, Sac1, Saf-B, Saf6, Saf6-RA, SAK, salm, salr, sals, salto, Sam-S, SamDC, Samtor, Samuel, san, sano, Sans,
santa-maria, santa-maria-RA, Sap-r, Sap130, Sap30, Sap47, Sar1, Sara, Sarm, sas, Sas-4, Sas-6, Sas10, sau, sav, sax, sax-RA, sax-RB, Saysd1, sba, Sbat, sbb, Sbds, Sbf, sbm,
Sbp2, sbr, Sc2, Sc2-RA, SC35, SC35-RB, sca, scaf6, SCaMC, Scamp, SCAP, SCAR, SCAR-RA, scat, scb, SCCRO3, Sce, sced, scf, Scgalpha, Scgbeta, Schip1, schlank, SclB, scny,
SCOT, Scox, Scp2, ScpX, Scr, scra, scramb1, scramb2, scrib, scro, scrt, Scsalpha1, Scsalpha2, ScsbetaA, ScsbetaG, scu, scyl, sd, sda, Sdb, Sdc, SdhA, Sdhaf3, SdhAL, SdhB,
SdhBL, SdhC, SdhD, sdk, Sdr, sds22, sdt, sdt-RB, sea, Sec10, Sec13, Sec16, Sec20, Sec22, Sec23, Sec24CD, Sec3, Sec31, Sec6, Sec61alpha, Sec61beta, SEC61G1, Sec61gamma, Sec63, Sec8,
SecCl, Secp43, SecS, sei, Seipin, sel, SelG, SelR, Sem1, Sema1a, Sema1b, Sema2a, Sema2b, Sema5c, Sems, Send1, senju, sens, sens-2, Sep4-RG, Sep5-RB, Septin1, Septin2, Septin4, Septin5,
seq, Ser7, Ser8, SERCA, Serinc, serp, sesB, Sesn, Set, Set2, Set8, Setd3, Setx, sev, SF2, Sf3a1, Sf3a2, Sf3b1, Sf3b2, Sf3b3, Sf3b6, sff, sfl, Sfmbt, Sfp24F,
Sfp26Ad, Sfp33A2, Sfp33A4, Sfp33A4-RA, Sfp77F, Sfp78E, Sfp79B, Sfxn1-3, Sfxn2, Sgf11, Sgf29, sgg, sgl, sgll, Sgs1, Sgs5, Sgs5bis, Sgs8, Sgsf, Sgsh, Sgt, Sgt1, Sh, Sh3beta, SH3PX1,
Shab, shakB, Shal, Shark, Shaw, Shawl, Shawn, Shc, shd, shep, shf, shg, shi, Shmt, shn, shn-RC, shop, shot, shps, shrb, Shrm, shu, shv, SiaT, sicily,
sick, side, side-II, side-III, side-IV, side-RB, side-V, side-VI, side-VII, side-VIII, SIDL, Sidpn, sif, SIFa, Sik2, Sik3, Sil1, sim, sima, simj, Sin-RC, Sin1, Sin3A, sina, sip3,
Sirt1, Sirt2, Sirt4, Sirt7, Sirup, Six4, Six4-RB, siz, SK, Sk1, Sk2, skd, SKIP, skl, Skp2, SkpA, SkpB, skpB-RA, SkpD, skpD-RA, sktl, sky, sl, slam, slbo,
SLC22A, Slc25A46a, SLC5A11, slgA, Slh, sli, slif, Slik, slim, Slip1, SLIRP1, SLIRP2, sll, slmb, slmo, Sln, slo, SLO2, Slob, slou, slp1, slp2, slpr, Slu7, slv,
slx1, sm, smal, SmB, SMC1, SMC2, SMC3, SMC6, SmD1, SmD2, SmD3, SmE, SmF, smg, Smg5, Smg6, smid, smo, smog, Smox, smp-30, Sms, SMSr, Smu1, Smurf,
Smyd4-3, Smyd4-4, Smyd5, sn, sna, snama, Snap24, Snap29, SNCF, snf, SNF4Agamma, snky, Snm1, Snmp1, Snmp2, sno, Snoo, Snoo-RD, Snp, sNPF, sNPF-R, Snr1, snRNP-U1-70K, snRNP-U1-C, SNRPG,
sns, sns-RA, Snup, Snx1, Snx16, Snx17, Snx21, Snx27, Snx3, Snx6, snz, so, sob, Sobp, Socs16D, Socs16D-RA, Socs36E, Sod1, Sod2, Sod3, Sodh2, sog, sol, Sol1, solo,
Son, sona, sordd1, Sos, sosie, soti, sotv, Sou, sov, sowah, Sox102F, Sox14, Sox15, Sox21a, Sox21b, SoxN, SoYb, SP1029, SP1173, Sp212, SP2353, sp3, SP555, Sp7, spab,
spag, Spag1, SPARC, spartin, spas, Spase12, Spase22-23, Spase25, Spc105R, Spc105R-RA, Spc25, spd-2, spdi, spdo, SpdS, SPE, Spec2, spel1, spen, spg, SPH93, spi, spict, spin, spir,
spirit, sPLA2, Sply, Spn, spn-A, spn-B, spn-D, spn-E, Spn-RA, Spn27A, Spn31A, Spn42Da, Spn42Dd, Spn43Ad, Spn43Ad-RA, Spn55B, Spn77Ba, Spn88Ea, Spn88Eb, spo, SPoCk, SPoCk-RC, spoon, Spp, SppL,
Spps, SPR, spri, sprt, Sps1, Sps2, Spt, Spt-I, Spt20, Spt5, Spt6, Spt7, Sptr, spz, spz3, spz6, sqa, sqd, sqh, Sqor, squ, sqz, sr, Sr-CII, Sr-CII-RA,
sra, Sras, Src42A, Src64B, SREBP, Srg1, Srg3, srl, srp, Srp14, Srp14-RB, Srp19, Srp54, Srp54k, Srp72, Srp9, SRPK, SRPK-RA, SRPK-RB, SRPK-RC, Srpk79D, SrpRbeta, Srr, Srrm1, Srrm234,
Sry-delta, ss, Ssadh, Ssb-c31a, Ssdp, Ssdp-RB, Sse, ssh, Ssl1, ssp, ssp2, ssp3, ssp6, SsRbeta, Ssu72, ssx, St3, sta, stac, Stacl, stai, stai-RB, stan, Start1, stas,
Stat92E, stau, stc, stck, ste24a, ste24b, step, stet, sti, stil, Stim, Sting, Stip1, stj, stj-RB, stl, stmA, stnA, stnB, stops, strat, Strica, Strip, Strn-Mlck, Strn-Mlck-RB,
Strump, Stt3B, STUB1, stumps, stv, stwl, stx, sty, Su(dx), Su(fu), Su(H), su(Hw), su(sable), Su(Tpl), Su(var)2-10, Su(var)2-10-RG, Su(var)2-10-RI, Su(var)2-HP2, Su(var)205, Su(var)3-3, Su(var)3-7, Su(var)3-9, su(w[a]), Su(z)12, Su(z)2,
sub, subdued, Sucb-RA, sud1, sug, Sugb, Sulf1, Sumo, sun, superdeath, Sur, Sur-8, Surf1, Surf4, Surf6, sut1, sut4, sut4-RB, SuUR, Suv3, sv, Svil, Svip, svp, svr,
sw, swa, Swim, SWIP, Swip-1, swm, sws, Sws1, Swt1, Sxl, Syb, syd, Syn, Syn1, Syn2, Syn2-RE, Synd, syndapin, Syngr, Synj, Syp, Sys1, Syt1, Syt12, Syt14,
Syt4, Syt7, Sytalpha, Sytbeta, Syx13, Syx16, Syx17, Syx18, Syx1A, Syx4, Syx5, Syx6, Syx7, t, T3dh, T48, Tab2, tacc, tacc-RA, tacc-RE, Tace, tadr, Taf1, Taf12, Taf13,
TAF1B, TAF1C-like, Taf2, Taf3, Taf4, Taf6, Taf8, Taf9, tai, tai-RA, Tailor, Tak1, tal-1A, tal-2A, tal-3A, tal-AA, Taldo, tamo, Tango1, Tango11, Tango14, Tango2, Tango4, Tango5, Tango6,
Tango8, Tango9, tank, tant, Tao, tapas, Tapdelta, tara, Targ1, Targ2, Targ3, Task6, Tasp1, Tat, tau, tay, Taz, Tb, tbc, Tbc1d15-17, Tbc1d22, TBC1D23, TBC1D5, Tbc1d8-9, Tbca,
Tbcc, Tbcd, TbCMF46, Tbh, Tbp, tbrd-1, tbrd-3, Tcs3, Tcs5, Tctp, Tdc1, Tdg, Tdrd3, tea, tef, tefu, Teh1, Teh2, Teh3, Teh4, tei, tej, Tektin-A, temp, Ten-a,
Ten-m, Tengl4, Tep1, Tep2, Tep3, Tep4, TepIV-RA, teq, Tequila-RC, TER94, Tes, Tet, tey, TFAM, TfAP-2, Tfb1, Tfb4, tfc, TfIIA-L, TfIIA-S, TfIIB, TfIIEalpha, TfIIEbeta, TfIIFbeta, TfIIS,
Tg, Tgi, tgo, Tgs1, TH1, THADA, Thd1-RA, THG, tho2, thoc7, Thor, thr, ThrRS, ths, ths-RA, Tie, Tig, tilB, tim, Tim10, Tim17a2, Tim17b1, Tim17b2, Tim17b2-RA, Tim22,
Tim8, Tim9a, timeout, Timp, Tina-1, tinc, tio, Tip60, tipE, Tis11, tj, tj-RB, Tk, tko, TkR86C, TkR99D, tkv, tkv-RA, tkv-RC, Tl, Tlk, tlk-RC, Tm1, TM4SF, TM9SF2,
TM9SF3, TM9SF4, Tmc, Tmem214, TMEM216, Tmem63, Tmep, Tmf, Tmhs, tmod, tmod-RA, tmod-RC, TMS1-RA, Tmtc3, Tmx3, tn, tna, tna-RB, tnc, tnc-RA, Tnks, Tnpo, Tob, toc, toc-RF,
toe, tok, Toll-6, Toll-7, Toll-9, Toll-9-RA, Tollo, Tom7, Tomosyn, Top1, Top2, Top3alpha, Top3beta, mTor, Torsin, TotB, tou, tous, tow, toy, TP53INP, Tpi, TpnC47D, TpnC73F, TppII,
tpr, Tpr2, Tpst, Tpt, tra, tra2, Traf4, Traf6, tral, TRAM, Trap1, Trax, Trax-RB, trbd, trbl, trc, Trc8, Tre1, Treh, trem, Tret1-1, Tret1-2, Trf, Trf2, Trf4-1,
trh, Trim9, trio, trio-RA, trio-RE, Trissin, TrissinR, trk, Trl, trmt10a, Trmt6, trn, trn-RA, trp, Trp1, Trp1-RB, TrpA1, Trpm, TrpRS, TrpRS-m, Trs23, Trs33, trsn, trv, trx,
Trx2, Trxr1, TrxT, Ts, Tsc1, Tsen15, Tsen34, Tsf1, Tsf2, Tsf3, tsh, Tsp, Tsp26A, Tsp29Fa, Tsp39D, Tsp3A, Tsp42A, Tsp42Ed, Tsp42Ee, Tsp42Ef, Tsp42Eg, Tsp42Ei, Tsp42Ej, Tsp42Ek, Tsp42El,
Tsp42Ep, Tsp42Eq, Tsp42Er, Tsp42Er-RA, Tsp47F, Tsp5D, Tsp66E, Tsp74F, Tsp86D, Tsp96F, Tsp97E, Tspo, tsr, Tsr1, Tssk, Ttc19, Ttc7, Ttd14, tth, Tti1, ttk, TTLL12, TTLL15, TTLL1A, TTLL4A,
TTLL4B, TTLL6A, ttm2, ttv, tty, tub, tud, Tudor-SN, tun, tup, Tusp, Tusp-RC, tut, tutl, tw, TwdlG, TwdlJ, TwdlK, TwdlN, TwdlR, TwdlR-RA, TwdlV, twe, tweek, twf,
twi, twin, twit, twr, tws, twy, twz, tx, tyf, tyn, TyrR, TyrRII, TyrRS-m, tzn, U2A, U2af38, U2af50, U3-55K, U4-U6-60K, Uba1, Uba2, Uba3, Uba4, Uba5, Ubc2,
Ubc4, Ubc6, Ubc7, Ubc87F, UbcE2H, UbcE2M, Ube3a, Ube4B, Ubi-p5E, Ubi-p63E, ubl, UBL3, Ublcp1, Ubqn, Ubr1, Ubr3, Uch-L5, Uck, Ucp4A, udd, Ude, Uev1A, Ufc1, Ufd1, Ufd4,
Ufl1, Ufm1, UGP, UGP-RE, Ugt301D1, Ugt302C1, Ugt303B2, Ugt303B3, Ugt316A1, Ugt317A1, Ugt35A1, Ugt35B1, Ugt35C1, Ugt35D1, Ugt36A1, Ugt36D1, Ugt37D1, Ugt37E1, Ugt49B1, Ugt50B3, Ugt86Dd-RB, uif, UK114, Ulp1, unc,
unc-104, Unc-115a, unc-119, unc-13, unc-13-4A, unc-13-RB, unc-13-RC, unc-4, unc-45, unc-5, Unc-76, unc79, unc80, uncNacbeta, unk, unpg, Unr, upd2, Upf2, upSET, Uqcc1, UQCR-11L, UQCR-14, UQCR-C1, UQCR-C2,
UQCR-Q, Urm1, Uros1, Uros2, Use1, ush, usp, Usp1, Usp10, Usp12-46, Usp15-31, Usp16-45, Usp2, Usp30, Usp32, Usp39, Usp47, Usp5, Usp7, Usp8, Utx, Uvrag, Uxs, uzip, v,
VAChT, Vajk1, Vajk2, Vajk3, ValRS, ValRS-m, Vamp7, Vang, vap, Vap33, vari, vari-RB, vas, Vav, Vdup1, veil, veli, velo, VepD, verm, verm-RC, verm-RE, verm-RF, vex, vfl-RB,
vg, VGAT, VGlut, Vha100-1, Vha100-2, Vha13, Vha14-1, Vha14-2, Vha16-1, Vha16-4, Vha16-5, Vha36-1, Vha36-2, Vha44, Vha55, Vha68-1, Vha68-2, VhaAC39-1, VhaAC39-2, VhaAC45RP, VhaM9.7-a, VhaM9.7-b, VhaM9.7-c, VhaPPA1-1, VhaSFD,
Vhl, viaf, vib, vig, vih, vimar, Vinc, vir, vir-1, vito, Vkor, vlc, Vlet, vls, Vm26Ab, Vm26Ac, Vmat, Vml, vn, Vps13, Vps13B, Vps13D, Vps15, Vps16A, Vps16B,
Vps2, Vps24, Vps25, Vps28, Vps29, Vps33B, Vps35, Vps36, Vps39, Vps4, Vps45, Vps50, Vps51, Vps60, Vps8, vri, Vrp1, Vrp1-RE, vsg, Vsp37A, Vsx1, Vsx2, Vta1, Vti1a, Vti1b,
vvl, wac, wake, wal, wap, wapl, wash, WASp, wat, waw, wb, wb-RB, Wbp2, wcd, wcy, wda, wdb, wde, wdn, wdp, Wdr33, Wdr37, Wdr62, WDR79, Wdr82,
Wdr92, wech, wek, wfs1, wge, wgn, whd, wit, wkd, wls, wmd, wnd, Wnk, Wnt10, Wnt2, Wnt6, woc, woc-RB, wol, wrapper, wrd, wrm2, WRNexo, wry, Wsck,
wtrw, wts, wuho, wun, WUN-like, wun2, wupA, wus, wwk, Wwox, X11L, X11Lbeta, x16, xit, xmas, XNP, Xpc, Xpd, Xpd-RA, XRCC1, Xrcc2, Xrp1, Xxylt, yata, yellow-b,
yellow-c, yellow-d, yellow-e3, yellow-f2, yem, Yif1, yin, Yip1d1, yip2, yki, YL-1, YME1L, Yp3, yps, yrt, Ythdc1, Ythdf, ytr, yuri, z, Z600, Zaf1, ZAP3, Zasp52, Zcchc7,
zda, Zdhhc8, zen2, zf30C, zfh1, zfh2, Zfrp8, Zfrp8-RA, Zif, zip, Zip48C, Zip71B, Zip88E, Zip89B, Zip99C, ZIPIC, Zir, Ziz, zld, Zmynd8, Zn72D, ZnT35C, ZnT49B, ZnT63C, ZnT77C,
ZnT86D, zormin, zpg, zuc, Zw, Zwilch, zye, zye-RA, Zyx
